methylenetetrahydrofolate dehydrogenase (NAD+) activity
Mus musculus, Gene Ontology annotations

Catalysis of the reaction: (6R)-5,10-methylene-5,6,7,8-tetrahydrofolate + NAD+ = (6R)-5,10-methenyltetrahydrofolate + NADH.

Identifier: GO:0004487
Parent terms: is a oxidoreductase activity, acting on the CH-NH group of donors, NAD or NADP as acceptor
Aspect: molecular function
Evidence codes: EXP inferred from experiment; IBA biological aspect of ancestor; IDA direct assay; IEA electronic annotation; IMP mutant phenotype; ISO sequence orthology; ISS sequence or structural similarity

Genes annotated directly (2):
- Mthfd2 (methylenetetrahydrofolate dehydrogenase (NAD+ dependent), methenyltetrahydrofolate cyclohydrolase): enables, IMP (part of tetrahydrofolate interconversion; occurs in mitochondrial matrix) PMID:12024029; IDA PMID:2647744; EXP PMID:3487546; IEA; 3 more
- Mthfd2l (methylenetetrahydrofolate dehydrogenase (NADP+ dependent) 2-like): enables, IEA; ISS; ISO; ISO (part of tetrahydrofolate interconversion; occurs in mitochondrial matrix) PMID:24733394
